Organism: Mus musculus
Source: miEAA, miRTarBase mature

microRNAs (2):
- mmu-miR-29b-3p
- mmu-miR-29a-3p

microRNA set: Eomes
